microRNA set: C12orf10
Species: Homo sapiens
Database: miEAA, miRTarBase mature

microRNAs (4):
hsa-miR-1-3p hsa-miR-155-5p hsa-miR-423-5p hsa-miR-484
